Organism: Arabidopsis thaliana
Source: Gene Ontology annotations
Aspect: biological process
Evidence codes: IBA biological aspect of ancestor; IDA direct assay; IEA electronic annotation

Genes annotated directly (6):
- AT3G32040 (Terpenoid synthases superfamily protein): acts upstream of or within, IDA PMID:26505977 | involved in, IEA
- AT3G29430 (Terpenoid synthases superfamily protein): acts upstream of or within, IDA PMID:26505977 | involved in, IEA
- AT3G14530 (Terpenoid synthases superfamily protein): acts upstream of or within, IDA PMID:26505977 | involved in, IEA
- GGPS3 (geranylgeranyl pyrophosphate synthase 3): acts upstream of or within, IDA PMID:26505977 | involved in, IEA
- FPS1 (farnesyl diphosphate synthase 1): acts upstream of or within, IDA PMID:23145086 | involved in, IBA; IEA
- FPS2 (farnesyl diphosphate synthase 2): acts upstream of or within, IDA PMID:23145086 | involved in, IBA; IEA

Genes annotated directly: involved in, IEA (7):
- AT2G18620 (Terpenoid synthases superfamily protein)
- AT3G14510 (Polyprenyl synthetase family protein)
- AT3G20160 (Terpenoid synthases superfamily protein)
- GGPS1 (geranylgeranyl pyrophosphate synthase 1)
- GGPS2 (geranylgeranyl pyrophosphate synthase 2)
- GGPS4 (geranylgeranyl pyrophosphate synthase 4)
- GGPS6 (geranylgeranyl pyrophosphate synthase 6)

GO term: trans, trans-farnesyl diphosphate biosynthetic process
The chemical reactions and pathways resulting in the formation of 2-trans,6-trans-farnesyl diphosphate from prenyl diphosphate.
Identifier: GO:0045337
Synonyms: farnesyl diphosphate anabolism; farnesyl diphosphate biosynthesis; farnesyl diphosphate formation; farnesyl diphosphate synthesis
Parent terms: is a phospholipid biosynthetic process; is a terpenoid biosynthetic process; is a farnesyl diphosphate metabolic process; is a dimethylallyl diphosphate metabolic process
